Organism: Homo sapiens
Source: Harmonizome dataset GO Biological Process Annotations
Set type: biological process
Association: gene-biological process associations from curated gene annotations
Measurement: association by literature curation

Genes (25):
- A2M (alpha-2-macroglobulin)
- C1QBP (complement C1q binding protein)
- C2 (complement C2)
- C3 (complement C3)
- C4BPA (complement component 4 binding protein alpha)
- C4BPB (complement component 4 binding protein beta)
- C5 (complement C5)
- C6 (complement C6)
- C7 (complement C7)
- C8A (complement C8 alpha chain)
- C8B (complement C8 beta chain)
- C8G (complement C8 gamma chain)
- C9 (complement C9)
- CD46 (CD46 molecule)
- CD55 (CD55 molecule (Cromer blood group))
- CD59 (CD59 molecule (CD59 blood group))
- CFB (complement factor B)
- CFH (complement factor H)
- CFI (complement factor I)
- CFP (complement factor properdin)
- CR1 (complement C3b/C4b receptor 1 (Knops blood group))
- PROS1 (protein S)
- SERPING1 (serpin family G member 1)
- SUSD4 (sushi domain containing 4)
- VTN (vitronectin)

Gene set: regulation of complement activation
Any process that modulates the frequency, rate or extent of complement activation. (Gene Ontology, GO_0030449)
Link: http://amigo.geneontology.org/amigo/term/GO:0030449
